# MP:0001824 abnormal thymus involution

Organism: Mus musculus
Source: Enrichr library MGI Mammalian Phenotype 2017
Set type: genes associated with a phenotype

Genes (11):
Cacnb4, Itpkb, Cftr, Nfatc2, Smad3, Cacna2d2, Bmi1, Hr, Polg, Fas, Ptpn2
